# ZNF510 (zinc finger protein 510)

Organism: Homo sapiens
Source: ChEA3 tissue library, breast
Content: genes co-expressed with the factor in samples of this tissue

Co-expressed genes (300):
ERCC6L2, ZDHHC20, SP3, SOCS4, CAND1, MATR3, MIER3, HECTD1, RBAK, MED13, ZBTB6, ZNF627, ZBED6, PPP6R3, ZNF484, ZFP1, ARHGAP12, SLC25A24, DDX6, RBM12B, TOP2B, ZNF845, RLIM, PDS5A, NRAS,
SCAF8, PPP4R2, RC3H2, XPO4, NCBP1, MAP4K3, SIKE1, MIB1, BRCA2, PARG, ZNF12, CCNT1, ZNF322, SIX4, C3orf38, ZNF572, ZZZ3, TLK2, NBN, ZFP62, SPOPL, SPIN1, GAPVD1, DPY19L4, ZBTB1,
PANK3, PRELID3B, INTS2, ZNF148, RBM27, SETX, ZC3H11A, ALMS1, CMTR2, BIRC6, APPBP2, INPP4B, RPE, LMBR1, PDIK1L, STAG1, DNAJC13, ANKRD18EP, TOPBP1, CHD8, DHX9, FANCM, RNF169, ATG2B, UBE4A,
RPS6KB1, CPNE3, BCLAF1, MGA, CSDE1, PTBP3, LARP4, NSD1, ATR, OTUD6B, RPRD1A, NUCKS1, BRIP1, ZNF146, CCDC117, DHX40, ICE1, EIF4B, ARL5B, DICER1, TBK1, LRRC58, ELK4, ZNF252P, B3GALNT1,
IDE, ZMYM2, RNGTT, ZNF443, ARPP19, BAG5, FAM199X, USP37, ZNF217, XRCC5, ZBTB41, BAGE2, FBXW11, MAP3K7, ZBTB33, XPO1, CHD6, ASB7, STX17, DOCK1, TSTD2, CEP192, NRIP1, SUPT16H, RANBP2,
ARID2, RAD54B, SLF2, SMAD5, CREB1, SRSF1, ATAD2B, ZNF254, ATMIN, WAPL, HELZ, PIK3R4, DMXL1, VMA21, TRIM37, ZNF286A, DNA2, ECPAS, TMED8, SMG8, SACK1B, CLOCK, ZNF654, ZNF260, ZNF184,
MAP3K2, XRN2, SMARCA5, UBR3, SF3B1, NMD3, FAM171B, HIPK1, SNX4, DMXL2, HEATR6, KDM5B, CLTC, ALG10, ZNF24, AGGF1, CEP350, ZNF227, RAB22A, NCOA3, STAM2, ZBTB24, SKA2, FNIP1, BRWD1,
PLCG2, TMEM184C, EPB41L5, FHIP2A, MAP10, ZNF140, LTN1, AKAP11, TEX10, VIRMA, SLC38A1, PPP1R15B, FAM106DP, HAPSTR1, PHF3, KLHL11, AP1G1, ZFYVE16, TMX1, SPICE1, SP1, OXR1, TRIP12, RBM12, CAMSAP1,
USP32, ANKIB1, TRUB1, GTF3C4, PALB2, FBXO34, VANGL1, STYX, MPHOSPH9, MSH2, RIF1, DDX20, LIN54, ZNF460, PPM1D, ZFP90, TRPM7, TRIQK, ZNF564, TADA1, ERBIN, TUBD1, RANBP17, ZMYND11, SCAMP1,
GNA13, SET, RP3-382I10.7, DCP2, SPTSSB, CPSF6, ZNF507, ZFX, AQR, NOL11, ZNF624, MTMR7, APC, RNF139, DNAJB14, MTX3, ANKRD61, MSH6, FKTN, NUP58, SLC2A3P4, G3BP1, RMP64, ZBTB11, ARL5A,
TOGARAM1, POLQ, PRKAR1A, DHX15, PDS5B, DYRK2, HMGN1, PGGT1B, FUBP1, H3C8, NEDD1, USP38, PARD6B, MOB1A, R3HCC1L, FAM91A1, PPAT, ARHGAP5, MARCHF7, AP4E1, G2E3, ATP6V1A, ATXN7, ZMYM1, H2AC20,
H1-5, WDFY3, GNAI3, ZNF138, STARD7, AZIN1, ZNF180, CAPZA1, C6orf120, GDI2, TASOR, HACD3, RP11-15E18.5, PTPN4, ZMYM4, ACBD5, CBX5, SNX14, FEM1B, PSPC1, GTF2A1, UBR5, CPSF3, TSPYL1, EXOC6
